CKM (Homo sapiens): relations recorded in curated interaction databases

CKM interacts with ABCB7 (BioGRID) [PMID 26344197]; ABTB2 (BioGRID) [PMID 33961781]; AKAP17A (IntAct/BioGRID) [PMID 28514442, 33961781]; ASB9 (IntAct/BioGRID) [PMID 21516116, 25416956, 26186194, 28514442, 32296183, 33961781]; ATP6V1C2 (IntAct/BioGRID) [PMID 26186194, 28514442, 33961781]; BRD4 (BioGRID) [PMID 21555454]; CALCOCO2 (BioGRID) [PMID 33545068]; CBLC (BioGRID) [PMID 20525694]; CC2D1B (BioGRID) [PMID 33961781]; CKB (IntAct/BioGRID/HPRD) [PMID 9748661, 26186194, 28514442, 33961781, 35271311]; CKMT1A (IntAct/BioGRID) [PMID 32296183]; CKMT1B (IntAct/BioGRID) [PMID 32296183]; CKMT2 (IntAct/BioGRID) [PMID 28514442, 33961781]; CRYGN (BioGRID) [PMID 33961781]; DUX4L9 (IntAct) [PMID 26816005]; EIF4A3 (BioGRID) [PMID 26344197]; FHL2 (BIND/BioGRID/HPRD) [PMID 12432079]; FKBP6 (BioGRID) [PMID 33961781]; FZR1 (BioGRID) [PMID 33306668]; H1-4 (BioGRID) [PMID 33961781]; HAGH (BioGRID) [PMID 33961781]; HARS2 (BioGRID) [PMID 33961781]; HSPB2 (IntAct/BioGRID) [PMID 26465331]; HTT (IntAct) [PMID 32814053]; IQCB1 (IntAct/BioGRID) [PMID 21565611].
CKM interacts with LACTB2 (BioGRID) [PMID 33961781]; LATS1 (BioGRID) [PMID 33961781]; LZTR1 (BioGRID) [PMID 33961781]; MAP1B (BioGRID) [PMID 35777956]; MECOM (BioGRID) [PMID 33961781]; MRPS31 (BioGRID) [PMID 33961781]; MYOC (BioGRID/HPRD) [PMID 16289162]; MYOM2 (HPRD) [PMID 12972258]; NOS1AP (IntAct/BioGRID) [PMID 25814554]; PALM2AKAP2 (IntAct/BioGRID) [PMID 26186194, 28514442, 33961781]; PIK3R4 (BioGRID) [PMID 35271311]; PSMB9 (IntAct/BioGRID) [PMID 26186194, 28514442, 33961781]; PSMD4 (BioGRID) [PMID 12601813]; RC3H1 (BioGRID) [PMID 26170170]; RSPH6A (BioGRID) [PMID 33961781]; TMEM98 (BioGRID) [PMID 33961781]; TRIM54 (HPRD) [PMID 18222470]; TRIM55 (BioGRID) [PMID 18157088]; TRIM63 (BioGRID/HPRD) [PMID 15967462, 18157088, 18222470]; TRIM72 (BioGRID) [PMID 36337049]; TSPAN33 (BioGRID) [PMID 33961781]; UBQLN2 (BioGRID) [PMID 30442662]; YWHAQ (BioGRID) [PMID 15161933]; ZDHHC7 (IntAct/BioGRID) [PMID 26186194, 28514442, 33961781]; ZNF24 (IntAct/BioGRID) [PMID 28514442, 33961781].